Organism: Homo sapiens
Source: miEAA, GO Annotations indirect mature

microRNAs (277):
hsa-miR-382-3p, hsa-miR-495-3p, hsa-miR-1224-3p, hsa-miR-4797-5p, hsa-miR-197-3p, hsa-miR-7-5p, hsa-miR-654-3p, hsa-miR-616-5p, hsa-miR-26b-5p, hsa-miR-339-5p, hsa-let-7b-5p, hsa-miR-10a-5p, hsa-miR-4691-3p, hsa-miR-192-5p, hsa-miR-8485, hsa-miR-193b-3p, hsa-miR-7847-3p, hsa-miR-330-5p, hsa-miR-548ah-3p, hsa-miR-6866-3p, hsa-miR-372-5p, hsa-miR-4762-3p, hsa-miR-6499-3p, hsa-miR-143-3p, hsa-miR-4768-5p,
hsa-miR-6799-5p, hsa-miR-636, hsa-miR-181a-5p, hsa-miR-6507-3p, hsa-miR-125b-5p, hsa-miR-6734-3p, hsa-miR-940, hsa-miR-3667-3p, hsa-miR-4674, hsa-miR-302d-3p, hsa-miR-542-3p, hsa-miR-5699-3p, hsa-miR-211-5p, hsa-miR-30a-5p, hsa-miR-625-3p, hsa-miR-662, hsa-miR-4430, hsa-miR-567, hsa-miR-5088-3p, hsa-miR-6086, hsa-miR-185-5p, hsa-miR-877-3p, hsa-miR-496, hsa-miR-4649-3p, hsa-miR-3686,
hsa-miR-6764-3p, hsa-miR-6134, hsa-miR-302c-3p, hsa-miR-6852-5p, hsa-miR-548aj-3p, hsa-miR-367-3p, hsa-miR-1226-3p, hsa-miR-708-5p, hsa-miR-18a-5p, hsa-miR-124-3p, hsa-miR-3614-5p, hsa-miR-3170, hsa-miR-297, hsa-miR-206, hsa-miR-518c-5p, hsa-miR-4755-5p, hsa-miR-504-3p, hsa-miR-6890-5p, hsa-miR-6884-5p, hsa-miR-1260a, hsa-miR-6838-3p, hsa-miR-148a-5p, hsa-miR-326, hsa-miR-6808-5p, hsa-miR-4668-5p,
hsa-miR-4742-3p, hsa-miR-130b-5p, hsa-miR-188-5p, hsa-miR-6890-3p, hsa-miR-1228-3p, hsa-miR-511-5p, hsa-miR-6873-3p, hsa-miR-3616-5p, hsa-miR-423-3p, hsa-miR-548am-3p, hsa-miR-6749-3p, hsa-miR-548c-3p, hsa-miR-548aq-3p, hsa-miR-6812-3p, hsa-miR-6824-3p, hsa-miR-5698, hsa-miR-1260b, hsa-miR-378a-3p, hsa-miR-378d, hsa-miR-342-3p, hsa-miR-371a-5p, hsa-miR-5196-3p, hsa-miR-302a-3p, hsa-miR-192-3p, hsa-miR-1343-3p,
hsa-miR-6742-3p, hsa-miR-432-5p, hsa-miR-10b-5p, hsa-miR-4638-3p, hsa-miR-25-3p, hsa-miR-6747-3p, hsa-miR-16-5p, hsa-miR-7160-5p, hsa-miR-607, hsa-miR-4768-3p, hsa-miR-4689, hsa-miR-422a, hsa-miR-4478, hsa-miR-4778-5p, hsa-miR-3123, hsa-miR-335-5p, hsa-miR-5006-3p, hsa-miR-3652, hsa-miR-4421, hsa-miR-1306-5p, hsa-miR-3929, hsa-miR-6781-5p, hsa-miR-340-5p, hsa-miR-601, hsa-miR-143-5p,
hsa-miR-183-3p, hsa-miR-199a-3p, hsa-miR-8070, hsa-miR-548ae-3p, hsa-miR-4740-3p, hsa-miR-8067, hsa-miR-204-5p, hsa-miR-22-3p, hsa-miR-615-3p, hsa-miR-6895-3p, hsa-miR-99a-5p, hsa-miR-4696, hsa-miR-494-3p, hsa-miR-548m, hsa-miR-133b, hsa-miR-378b, hsa-miR-27a-5p, hsa-miR-184, hsa-miR-6783-3p, hsa-miR-378h, hsa-miR-371b-5p, hsa-miR-185-3p, hsa-miR-138-5p, hsa-miR-365b-3p, hsa-miR-122-5p,
hsa-miR-411-5p, hsa-miR-149-3p, hsa-miR-378g, hsa-miR-6771-5p, hsa-miR-34a-3p, hsa-miR-3655, hsa-miR-34b-3p, hsa-miR-6508-5p, hsa-miR-623, hsa-miR-1247-3p, hsa-miR-3689d, hsa-miR-3157-5p, hsa-miR-378f, hsa-miR-593-3p, hsa-miR-4722-5p, hsa-miR-486-5p, hsa-miR-93-5p, hsa-miR-92a-3p, hsa-miR-4537, hsa-miR-484, hsa-miR-128-3p, hsa-miR-6503-3p, hsa-miR-1-3p, hsa-miR-218-5p, hsa-miR-363-3p,
hsa-miR-4517, hsa-miR-548x-3p, hsa-miR-4437, hsa-miR-423-5p, hsa-miR-660-3p, hsa-miR-4735-3p, hsa-miR-6809-3p, hsa-miR-548o-3p, hsa-miR-556-5p, hsa-miR-374b-5p, hsa-miR-4524b-3p, hsa-miR-1206, hsa-miR-451a, hsa-miR-378c, hsa-miR-196b-5p, hsa-miR-302b-3p, hsa-miR-6851-5p, hsa-miR-4795-5p, hsa-miR-544a, hsa-miR-4684-5p, hsa-miR-4757-3p, hsa-miR-302f, hsa-miR-125b-2-3p, hsa-miR-877-5p, hsa-miR-665,
hsa-miR-3191-5p, hsa-miR-573, hsa-miR-590-3p, hsa-miR-4279, hsa-miR-6893-5p, hsa-miR-1827, hsa-miR-222-3p, hsa-miR-378a-5p, hsa-miR-3613-3p, hsa-miR-1911-3p, hsa-miR-675-5p, hsa-miR-455-3p, hsa-miR-6833-3p, hsa-miR-9-5p, hsa-miR-24-3p, hsa-miR-7110-3p, hsa-miR-378e, hsa-miR-3064-3p, hsa-miR-6516-5p, hsa-miR-34a-5p, hsa-miR-25-5p, hsa-miR-6083, hsa-miR-5003-3p, hsa-miR-378i, hsa-miR-6817-3p,
hsa-miR-6818-3p, hsa-miR-19a-3p, hsa-miR-331-3p, hsa-miR-105-5p, hsa-miR-18b-5p, hsa-miR-6807-5p, hsa-miR-3074-3p, hsa-miR-485-5p, hsa-miR-6844, hsa-miR-30e-3p, hsa-miR-21-5p, hsa-miR-183-5p, hsa-miR-155-5p, hsa-miR-4793-5p, hsa-miR-6746-5p, hsa-miR-760, hsa-miR-32-5p, hsa-miR-6855-5p, hsa-miR-4753-3p, hsa-miR-412-3p, hsa-miR-6778-3p, hsa-miR-6870-3p, hsa-miR-6832-5p, hsa-miR-6880-5p, hsa-miR-92b-3p,
hsa-miR-193b-5p, hsa-miR-365a-3p, hsa-miR-4452, hsa-miR-637, hsa-miR-100-5p, hsa-miR-744-5p, hsa-miR-1255b-2-3p, hsa-miR-548j-3p, hsa-miR-6830-3p, hsa-miR-409-3p, hsa-miR-532-3p, hsa-miR-4284, hsa-miR-373-5p, hsa-miR-3135b, hsa-miR-6732-3p, hsa-miR-126-3p, hsa-miR-4715-3p, hsa-miR-1323, hsa-miR-1976, hsa-miR-125a-5p, hsa-miR-5582-3p, hsa-miR-6500-3p, hsa-miR-377-3p, hsa-miR-4303, hsa-miR-377-5p,
hsa-miR-939-3p, hsa-miR-5193

microRNA set: negative regulation of proteolysis (GO:0045861)
